# ZNF514 (zinc finger protein 514)

Organism: Homo sapiens
Source: ChEA3 tissue library, endocrine glands
Content: genes co-expressed with the factor in samples of this tissue

Co-expressed genes (300):
LNX1, VWDE, ALMS1P1, AC080125.1, TRIM27, DYNLT4, RP11-20I20.1, RP11-380G5.3, WDR33, CALHM5, OR52N4, OR1K1, RNASE13, HYDIN, RP11-169K17.2, PTGER4P2, RP11-748L13.7, RP11-748L13.2, PSMD8P1, RP11-777B9.4, AC108448.2, IPPKP1, RP11-2C24.9, RP11-126O22.9, U66059.29,
RP1-56K13.6, POTEB, PRSS59P, CCR12P, RP11-813P10.2, AC004980.8, PRR25, GABRB1, AC008810.1, AL135745.1, CBX1P1, RP11-432F4.2, FAN1, CTD-2528L19.3, RP11-368J22.2, RP11-167N24.3, MTND4P5, AC133141.1, RPGR, DRD5, FABP5P1, BTF3L4P4, SP3P, ADAM8, RP11-401N16.2,
RP11-49G2.4, RP11-83M16.1, OR5F1, CTD-3107M8.1, TEDDM2P, MTND1P27, SAGE4P, RPS20P5, CBX1P3, DQX1, CH17-8C20.5, FNBP1L, RPL35AP32, KRTAP10-6, RDH14, RP4-654H19.2, RP11-550C4.4, SPCS2P1, OR7E104P, CIR1P1, RP4-603I14.3, LLNLR-271C9.1, RP11-453D16.2, AGGF1P8, SNRPGP10,
PABIR1, RP11-417J1.3, RP11-404P21.8, RPL37P1, RP11-486O13.3, PPIAP27, TMEM270, MIX23P1, ARX, FAM169BP, RP11-203I2.2, CFL1P6, BOLA2P2, EIF4BP8, RPL17P26, TWIST2, TSGA10IP, RPSAP66, OSTCP1, RP11-8P13.1, MTND4P4, MATN4, CA1, CYP2AB1P, CTD-2515H24.1,
HNRNPA1P65, ADH5P4, GS1-21A4.2, RPL17P25, RP4-725G10.3, NIFKP3, RPL36AP29, RPS27AP2, RPS18P6, RP1-140K8.2, RP11-365H23.1, SOX8, RHBDF1P1, SPDYE19P, CNGA4, BOLA3P3, NTSR1, RPL12P15, MLH3, CTB-31N19.4, RPL37AP1, RAD23BP1, USP45, RPS3AP43, RP11-407P18.1,
SYCE2, TXNDC2, GPR63, RTN4IP1, AC004129.9, LAMTOR3P2, PRSS45P, RPL7AP3, NFX1, SETMAR, IL3RA, RP11-172F4.2, TTC41P, MUCL1, ZNF426, PPIAP23, CLK4, PGM2, PFN4, CCDC82, MIB1, TSSK6, RP11-510M2.7, CLDN10, RP11-21G15.1,
RP11-298C3.2, AC138517.6, VWA3B, LRRC71, RAB23, SOSTDC1, MYL12BP1, RP4-781L3.1, RP11-520H14.1, RP11-629F19.1, RP11-390F4.2, BLK, NRIP2, JPH4, RP11-379B18.1, GNPDA2, TARBP1, RPL5P14, NFE2L3P1, NUP210L, EYS, RPL37AP8, SAMM50, ALG10B, HNRNPA3P7,
RNF207, AC109829.2, RP11-752P2.2, IL17RB, SYT3, AF121897.4, TTLL2, CCDC149, RP11-70F11.2, NPM1P31, RPL35P4, RP11-8J23.1, RPS3AP14, RPL6P8, RP11-398J16.1, SMIM12, ANXA8, AMY2B, DOCK1, ACP3, RP11-364M6.1, ZNF92, RPL21P42, RP11-221H10.2, PFN1P11,
NXNL1, PI3, GXYLT1P5, ALPK1, CARM1LP, NXPE4, ZDHHC21, RSBN1, HENMT1, UVSSA, SIN3A, TLCD5, PRDM14, RP11-305L7.5, RP11-603J24.7, HTR7P1, LCN15, NKTR, ZNF471, MLLT10, WASHC2FP, RNPC3, RP11-342F17.2, OTOG, MYO16,
CLUHP3, MYO5C, PMCHL1, TSPAN6, GDPD2, FMO6P, QRICH2, NR2C2, NIPBL, ZP2, DNAJC19P1, OR7A17, SPDYE9, SLC35E1P1, CTC-329H14.1, CTD-2207O23.10, RP11-318A15.7, KDR, HYDIN2, HTRA4, RPL5P32, GRHL2, SNAPC5, CTD-3214H19.12, RP11-438L7.3,
RP11-362F19.2, RUNX1T1, CD79A, MCF2L, CLK2, RAET1E, AVIL, AFDN, FAM241B, RP11-126D17.1, SLC25A27, EXO5, LRRC37A2, GTF2IRD2B, RP11-262D11.2, OR8S1, ESYT3, RPS11P6, MEX3A, EIF2B1, FOXH1, GAPDHP24, DDX17, MAP1A, GPR132,
LRRC17, MLC1, ZNF84, CBR4, TRIM66, RP11-728C8.1, UBE2V1P2, GATA4, MST1P2, SNX24, CDC7, ZNF721, POGZ, RP11-481H12.1, TEX35, SLC22A25, COL4A3, WRAP73, ZNF542P, RP11-360D2.2, ADH5, NT5C2, NUP160, STK33, ASB10
